# GO0010224 response to uv b

Organism: Homo sapiens
Source: miEAA, miRWalk GO mature

microRNAs (53):
- hsa-miR-148a-3p
- hsa-miR-182-5p
- hsa-miR-296-5p
- hsa-miR-136-5p
- hsa-miR-103a-3p
- hsa-miR-7-5p
- hsa-miR-320a-3p
- hsa-miR-181d-5p
- hsa-miR-1-3p
- hsa-miR-34b-3p
- hsa-miR-324-5p
- hsa-let-7a-5p
- hsa-miR-17-5p
- hsa-miR-30e-5p
- hsa-miR-181a-5p
- hsa-miR-101-3p
- hsa-miR-21-5p
- hsa-miR-451a
- hsa-miR-26b-5p
- hsa-miR-16-5p
- hsa-miR-29a-3p
- hsa-miR-200b-3p
- hsa-miR-192-5p
- hsa-miR-15a-5p
- hsa-miR-375-3p
- hsa-miR-204-5p
- hsa-miR-183-5p
- hsa-miR-335-5p
- hsa-miR-153-3p
- hsa-miR-34c-5p
- hsa-miR-34a-5p
- hsa-miR-200c-3p
- hsa-miR-155-5p
- hsa-miR-373-3p
- hsa-miR-630
- hsa-miR-181b-5p
- hsa-miR-34b-5p
- hsa-miR-29c-3p
- hsa-miR-195-5p
- hsa-miR-196b-5p
- hsa-miR-96-5p
- hsa-miR-24-2-5p
- hsa-miR-215-5p
- hsa-miR-29b-3p
- hsa-miR-449a
- hsa-miR-20a-5p
- hsa-miR-125b-5p
- hsa-miR-143-3p
- hsa-miR-429
- hsa-miR-15b-5p
- hsa-miR-124-3p
- hsa-miR-365a-3p
- hsa-miR-181c-5p
